Organism: Homo sapiens
Source: Enrichr library Rummagene transcription factors
Set type: gene sets mined from supplementary tables of open-access papers
Resource: https://rummagene.com/

Genes (20):
APOL1, APOL2, C1R, CD274, CTSS, GBP1, GBP2, GBP3, HAPLN3, ICAM1, IFI30, IL18BP, IRF8, LAP3, NMI, RNF213, SP110, STAT2, TAP1, WARS1

Set: PMC8789288-elife-73137-supp3.xlsx-Gene List Comparisons Top 100-IFNg - ISG Screen Shared Unique From IRF1 IRF1
Study: PMC8789288
